GO term: telomeric repeat-containing RNA binding
Species: Macaca mulatta
Database: Gene Ontology annotations
Description: Binding to long non-coding RNA molecules transcribed from subtelomeric regions in most eukaryotes. Telomeric repeat-containing RNA (TERRA) molecules consist of subtelomeric-derived sequences and G-rich telomeric repeats.
Identifier: GO:0061752
Synonyms: TERRA binding
Parent terms: is a RNA binding
Aspect: molecular function
Evidence codes: IEA electronic annotation

Genes annotated directly (3):
- HNRNPA1 (heterogeneous nuclear ribonucleoprotein A1): enables, IEA
- TRIR (telomerase RNA component interacting RNase): enables, IEA
- KDM1A (lysine demethylase 1A): enables, IEA
